# positive regulation of p38MAPK cascade

Organism: Danio rerio
Source: Gene Ontology annotations
Aspect: biological process
Evidence codes: IBA biological aspect of ancestor; IEA electronic annotation; IMP mutant phenotype

Any process that activates or increases the frequency, rate or extent of p38MAPK cascade.

Genes annotated directly (3):
- map2k6 (mitogen-activated protein kinase kinase 6): involved in, IMP (has input mapk14a) PMID:10995439
- gadd45aa (growth arrest and DNA damage inducible alpha a): involved in, IBA
- rell1 (RELT like 1): involved in, IEA; IBA

Identifier: GO:1900745
Synonyms: activation of p38 cascade; activation of p38 MAPK cascade; positive regulation of p38 cascade; positive regulation of p38 MAPK cascade; up regulation of p38 cascade; up regulation of p38 MAPK cascade
Parent terms: is a positive regulation of MAPK cascade; is a regulation of p38MAPK cascade
Regulates: positively regulates p38MAPK cascade
